Citrate transporter-like domain/arsb-like transporters (ARSB)
Drosophila melanogaster, FlyBase gene groups

Identifier: FBgg0001858
Parent terms: subgroup of Ion channels of unclassified conductance (UIC)

Members (5):
- CG11262 (uncharacterized protein)
- CG13801 (uncharacterized protein)
- CG31693 (uncharacterized protein)
- hoe1 (hoepel1)
- hoe2 (hoepel2)
